Disease: Cranial Nerve Injuries
Species: Homo sapiens
Database: Rat Genome Database disease ontology annotations
Description: Dysfunction of one or more cranial nerves causally related to a traumatic injury. Penetrating and nonpenetrating CRANIOCEREBRAL TRAUMA; NECK INJURIES; and trauma to the facial region are conditions associated with cranial nerve injuries.
Identifier: DOID:9000598
Synonyms: Cranial Nerve Injury; Traumatic Cranial Neuropathies; Traumatic Cranial Neuropathy
Parent terms: is a cranial nerve disease; is a Craniocerebral Trauma
Child terms with annotated genes: Oculomotor Nerve Injuries (1); Hypoglossal Nerve Injuries (20); Vestibulocochlear Nerve Injuries (1); Facial Nerve Injuries (12); Trigeminal Nerve Injuries (1); Optic Nerve Injuries (53)
Evidence codes: ISO sequence orthology

Genes annotated directly (2):
- BMP4 (bone morphogenetic protein 4): ISO PMID:16420416
- CX3CL1 (C-X3-C motif chemokine ligand 1): ISO PMID:15153618

Further genes annotated to more specific terms (80):
ACVR1B, ADAMTS1, ADCY10, ADCYAP1, ADNP, ADRB2, AIF1, AMIGO3, AQP4, AQP9, ARG2, ATF2, BAX, BCL2, BDNF, C3, CCR3, CD59, CDK2, CFL1, CLU, CSF1, CSF1R, CSF3, CSNK2B,
CTSB, CTSS, EDN1, EDNRA, EDNRB, EP300, FGF2, FGFR1, FTO, GDNF, GFRA1, GFRA2, HGF, IGF1R, IL1R1, JUN, KCNJ10, MCAM, MME, MT-CO1, MT3, MYRF, NAMPT, NCAM1, NDUFA5,
NEFM, NEO1, NGF, NGFR, NTRK1, NTRK2, PAWR, PAX6, PDGFB, PECAM1, PLAU, PRKACA, PRKACB, PTPN5, RET, RHOA, SMAD1, SMAD2, SMAD3, SMAD4, SMAD7, SMAD9, SNW1, TLR2, TLR4,
TNFRSF1A, TP53, TRADD, TXNRD1, YBX3
